cellular response to cytochalasin B
Mus musculus, Gene Ontology annotations

Any process that results in a change in state or activity of a cell (in terms of movement, secretion, enzyme production, gene expression, etc.) as a result of a cytochalasin B stimulus.

Identifier: GO:0072749
Parent terms: is a response to cytochalasin B; is a cellular response to nitrogen compound; is a cellular response to oxygen-containing compound
Aspect: biological process
Evidence codes: IEA electronic annotation; ISO sequence orthology

Genes annotated directly (1):
- Actb (actin, beta): involved in, IEA; ISO
